Set: TG(22:5(4Z,7Z,10Z,13Z,16Z)/14:0/22:6(4Z,7Z,10Z,13Z,16Z,19Z))
Species: Homo sapiens
Database: Harmonizome dataset HMDB Metabolites of Enzymes
Link: http://www.hmdb.ca/metabolites/HMDB54915
Set type: metabolite
Association: protein-metabolite associations by manual literature curation
Measurement: association by literature curation

Genes (34):
APOA1 APOA4 APOA5 APOB APOC3 APOE CD36 CEL CES1 CETP CPT1A CPT1B CPT2 DGAT1 DGAT2 LIPA LIPC LIPE LIPF LIPG LPL MGLL MOGAT1 MOGAT2 MOGAT3
MTTP P4HB PLB1 PNLIP PNLIPRP1 PNLIPRP2 PNPLA3 PNPLA4 SLC27A1
